PMC8554124-DataSheet6.XLSX-44-Hodges Top 30 Down In Caudate
Homo sapiens, Enrichr library Rummagene signatures

Study: PMC8554124
Set type: gene sets mined from supplementary tables of open-access papers
Resource: https://rummagene.com/

Labelled down (29):
ARPP19, ARPP21, CALB1, CNR1, COCH, DGKB, DRD1, FGF13, GABRA5, GNAL, GPR6, GPR88, HPCA, KCNAB1, LPL, MAL2, MYT1L, NEFL, NRGN, PENK, PLK2, PPP3CA, PRKCB, PTPN5, RASD2,
RBFOX1, SCN4B, SNAP25, TAC1
